Organism: Homo sapiens
Source: Harmonizome dataset Reactome Pathways 2014
Set type: pathway

Genes (179):
ACTR1A, AKAP9, ALMS1, ARF4, ARL13B, ARL3, ARL6, ASAP1, ATAT1, B9D1, B9D2, BBIP1, BBS1, BBS10, BBS12, BBS2, BBS4, BBS5, BBS7, BBS9, C2CD3, CC2D2A, CCP110, CCT2, CCT3,
CCT4, CCT5, CCT8, CDK1, CDK5RAP2, CEP131, CEP135, CEP152, CEP162, CEP164, CEP192, CEP250, CEP290, CEP41, CEP43, CEP57, CEP63, CEP70, CEP72, CEP76, CEP78, CEP83, CEP89, CEP97, CETN2,
CKAP5, CLASP1, CNGA2, CNGA4, CNGB1, CNTRL, CPAP, CSNK1D, CSNK1E, CYS1, DCTN1, DCTN2, DCTN3, DYNC1H1, DYNC1I2, DYNC2H1, DYNC2I1, DYNC2I2, DYNC2LI1, DYNLL1, DYNLL2, DYNLRB1, DYNLRB2, DYNLT2, DYNLT2B,
DYNLT5, EXOC1, EXOC2, EXOC3, EXOC4, EXOC5, EXOC6, EXOC7, EXOC8, FBF1, GBF1, HAUS2, HDAC6, HSP90AA1, IFT122, IFT140, IFT172, IFT20, IFT22, IFT25, IFT27, IFT38, IFT43, IFT46, IFT52,
IFT54, IFT56, IFT57, IFT70A, IFT70B, IFT74, IFT80, IFT81, IFT88, INPP5E, IQCB1, KIF17, KIF24, KIF3A, KIF3B, KIF3C, KIFAP3, LZTFL1, MAPRE1, MARK4, MCHR1, MKKS, MKS1, NDE1, NEDD1,
NEK2, NINL, NPHP1, NPHP3, NPHP4, ODF2, OFD1, PAFAH1B1, PCM1, PCNT, PDE6D, PKD1, PKD2, PLK1, PLK4, PPP2R1A, PRKACA, PRKAR2B, RAB11A, RAB11FIP3, RAB3IP, RAB8A, RHO, RP2, RPGRIP1L,
SCLT1, SDCCAG8, SEPTIN2, SFI1, SMO, SSNA1, SSTR3, TCP1, TCTN1, TCTN2, TCTN3, TMEM216, TMEM67, TNPO1, TRIP11, TTBK2, TTC21B, TTC8, TUBA1A, TUBA4A, TUBB, TUBB4A, TUBB4B, TUBG1, UNC119B,
WDR19, WDR35, YWHAE, YWHAG

Gene set: Assembly of the primary cilium
Link: http://www.reactome.org/PathwayBrowser/#/R-HSA-5617833
